# PMC10330983-ab-22-0432-Supplementary-Table-9.pdf-81-CAMTA2 INCA CAMTA2

Organism: Homo sapiens
Source: Enrichr library Rummagene transcription factors
Set type: gene sets mined from supplementary tables of open-access papers
Resource: https://rummagene.com/

Genes (10):
CCDC112 CDC25A CBLIF CCPG1 CASK CCL26 CCSER1 CCDC62 CCDC92B CCDC177

Study: PMC10330983
